LB647-SCLC
Homo sapiens, Harmonizome dataset COSMIC Cell Line Gene Mutation Profiles

Set type: cell line
Association: gene-cell line associations by mutation of gene in cell line
Measurement: gene mutation by data aggregation

Genes (352):
CYTH4, UNC80, BCLAF1, IFT27, TDRD5, CCL16, KRTAP6-2, DNAH5, OR9G4, TEX35, FBLN1, SIGLEC1, CAPN6, KDM4C, LARGE1, MFSD1, LAPTM4B, PHLPP2, NABP1, ASIC5, RYR2, ADGRF1, OR4N4, ANK2, PCDHA9,
FOCAD, ZFHX4, GBGT1, KRABD3, SIAH2, PDE4C, KAT6B, UGGT1, OR12D2, PDE1B, TOX2, OR8K5, CTNNA3, OR10S1, OR7C1, ARFGEF2, AQP1, ADAM19, ZIM2, COL7A1, PTPRQ, FOLH1, NADK2, NLRC5, HELB,
SLCO6A1, CCKBR, NDST4, SPIRE1, TUT4, BLOC1S1, PTPRB, MAGEB16, BIRC8, WDR49, MDGA2, NCAM2, NLRC4, SLC6A5, DSEL, TTN, P2RX7, TNRC6A, CEP89, OR4M2, ACSM5, FAM47A, SGK1, PTCH1, EDNRB,
KNDC1, OR2G3, PTPRE, HBB, GAD2, RHAG, TMIGD2, CLEC17A, PDE1A, OR14K1, MTTP, NOP58, CCDC14, XDH, RAPGEF3, SPEF2, CALHM5, ZNF98, OVGP1, ING3, CCT8L2, NCOA2, PDXP, OSBPL8, GAB1,
DRC1, TPTE, TSHZ2, OR8B12, IGFALS, CIB4, KCND2, CSMD3, ADCY4, GARIN3, ALDOA, CACNG5, LRRC37B, SOX5, SLC7A10, ZNG1A, PDE3B, OR6X1, NCKAP1L, ZNF385D, PLXND1, JAG1, SOX4, CASP4, HOXD8,
OR4K1, ZNF572, CCNB3, TPCN1, NOL4, RSPO2, ABCA1, OR5D3, ZNF771, PAPPA2, MYH13, ZNF33A, RASAL3, RIMS2, OR56B4, FGD6, TLN1, TPRA1, CLEC4E, PHKG1, TRIM31, LGALS8, ITGAX, GTSE1, PLCXD3,
KMT2D, CEP68, DDX60, AP4M1, PTGFRN, CADPS2, MFF, LRRK1, LRRTM3, HOXA7, HMCN1, LARP1, SCN7A, GSTA2, SPHKAP, ANKRD53, COL6A6, C6, FAM9A, HTR1A, MYO16, WDTC1, PCNA, FER, XIRP2,
ADAD1, CNST, HEPH, SPPL2C, MS4A3, IGSF3, RFX6, USP8, SNIP1, CAPN9, NEO1, ITK, BRINP3, DEFB112, POU4F2, PPP5C, SCEL, PDZRN4, BBS10, SF3B2, FOXG1, GABRA6, SEMA7A, EPHB3, CSTF2T,
MUC16, SIGLEC12, TTYH1, SON, MIS18A, HNF4A, TRMT10C, ATP1A4, EP300, L2HGDH, ZNF560, TRIML1, OTOG, EDC4, MORC3, SLCO1B3, SATB1, OR10G7, GGT5, SIRPB2, N4BP2, CDC73, LRP1B, NAV2, GHRHR,
FGFBP2, ADGRL3, MORC1, UCP3, F13B, FOXA3, PCDHA7, LHFPL5, MRPL39, ZSCAN25, RBM46, LARP7, SLCO1B1, SIGLEC10, HCN1, DNAH7, B3GNT1, PIAS2, FAM135B, PCNX2, ST7, KCNK18, DSCAM, WDR1, ZNF182,
CIMAP1A, NUDT17, OR56A1, OR5L2, NCOR1, CHAF1A, ADAMTS19, ZFAT, PCDHB1, MUC4, OR51S1, SPTY2D1, FMN2, FAR2, TNN, MASP1, GRIK4, OR5B2, MROH1, KRT5, EME2, MSH4, ADAMTS12, ADAMTS6, KIR2DL4,
ASTN1, CCNB1, SEMA5A, POLD1, THSD7B, HMGA1, STK3, STK31, DAB2IP, NOSTRIN, FUT9, CKAP5, SLC35F4, GRM5, TRIM58, PCDH15, TEAD1, USF3, VCAM1, MTF1, CCBE1, CBLL2, TSPAN18, WDR44, KRTAP4-16,
DMPK, NEGR1, TMPRSS11A, CUL9, PGBD4, SCARA3, ATG4C, NBPF9, GGT1, ANKRD27, RMI1, ERCC6, RIPOR3, CALB2, ACP6, TERT, PTPRN, DPP6, MDN1, COL22A1, ZNF724, TBX22, LOC81691, KIRREL2, EBF3,
PRKG1, OR8D4, UTRN, NFATC2IP, TP53, MS4A2, OBI1, MS4A1, MAGEB10, OLFML1, CDHR2, TDRD1, SEPTIN9, SLC22A16, OVOL1, USH2A, PCDHB8, NPHP1, OR5T2, IFNA10, SCN11A, CASP14, AKAP7, SI, CASP9,
TXLNB, SCYL2
